Organism: Caenorhabditis elegans
Source: WormBase development annotations

Genes expressed at this stage: WBPaper00040986 (70):
- alr-1 (Homeobox ARX homolog alr-1)
- ama-1 (DNA-directed RNA polymerase II subunit RPB1)
- attf-4 (AT hook-containing protein attf-4)
- C25D7.10 (TPT domain-containing protein)
- C50F7.5 (Basic proline-rich protein)
- cdc-5L (Cell division cycle 5-like protein)
- ceh-16 (Homeobox protein engrailed-like ceh-16)
- ceh-21 (Homeobox protein ceh-21)
- ceh-32 (Homeobox protein ceh-32)
- ceh-41 (Homeobox domain-containing protein)
- ceh-43 (Homeobox domain-containing protein;Homeobox protein ceh-43)
- ceh-6 (Homeobox protein ceh-6)
- cep-1 (Transcription factor cep-1)
- cnd-1 (Neurogenic differentiation factor 1)
- dhhc-10 (Palmitoyltransferase)
- die-1 (C2H2-type domain-containing protein)
- dpy-31 (Zinc metalloproteinase dpy-31)
- dsl-1 (Delta-like protein dsl-1)
- eef-1A.1 (Elongation factor 1-alpha)
- egl-27 (Egg-laying defective protein 27;GATA-type domain-containing protein)
- egl-5 (Homeobox protein egl-5)
- elt-1 (GATA-type domain-containing protein;Transcription factor elt-1)
- elt-6 (Transcription factor elt-6)
- eor-1 (C2H2-type domain-containing protein;Zinc finger protein)
- F16B12.6 (DUF7747 domain-containing protein)
- F21D5.9 (C2H2-type domain-containing protein)
- fkh-4 (Forkhead box protein fkh-4)
- gadr-1 (pseudo)
- ges-1 (Gut esterase 1)
- glp-1 (glp-1/Notch intracellular domain)
- lin-11 (Protein lin-11)
- lin-26 (Transcription factor lin-26)
- lin-32 (Protein lin-32)
- lin-39 (Homeobox protein lin-39)
- lsy-27 (Zinc finger protein lsy-27)
- mab-5 (Homeobox protein mab-5)
- madf-10 (MADF domain-containing protein)
- mir-57 (ncRNA)
- mnm-2 (Zinc finger protein mnm-2)
- moe-3 (CCCH-type zinc finger protein moe-3)
- myrf-2 (Myelin regulatory factor homolog 2, N-terminal)
- nfyb-1 (Nuclear transcription factor Y subunit nfyb-1)
- nhr-171 (Nuclear receptor domain-containing protein)
- nhr-23 (Nuclear hormone receptor family member nhr-23)
- nhr-25 (Nuclear hormone receptor family member nhr-25)
- nhr-49 (NR LBD domain-containing protein;Nuclear hormone receptor family member nhr-49)
- nhr-68 (NR LBD domain-containing protein;Nuclear hormone receptor family member nhr-68)
- nhr-69 (Nuclear hormone receptor family member nhr-69)
- pal-1 (Homeobox protein pal-1)
- pbrm-1 (Bromo domain-containing protein;HMG box domain-containing protein)
- pgp-3 (Multidrug resistance protein pgp-3)
- pha-4 (Defective pharyngeal development protein 4)
- R144.3 (C2H2-type domain-containing protein)
- rad-54.L2 (Helicase ARIP4;Helicase ATP-binding domain-containing protein)
- rbm-26 (C3H1-type domain-containing protein;RRM domain-containing protein)
- saeg-2 (Suppressor of activated egl-4 protein 2)
- sdz-28 (BTB domain-containing protein)
- sma-9 (Transcription factor sma-9)
- sup-37 (C2H2-type domain-containing protein)
- swsn-7 (ARID domain-containing protein;SWI/SNF chromatin remodeling complex subunit swsn-7)
- T22C8.3 (C2H2-type domain-containing protein)
- tbx-11 (Putative T-box protein 11)
- tbx-8 (T-box transcription factor tbx-8)
- tbx-9 (T-box transcription factor tbx-9)
- tlp-1 (Zinc finger protein tlp-1)
- tps-2 (Alpha,alpha-trehalose-phosphate synthase;Trehalose-6-phosphate phosphatase C-terminal domain-containing protein)
- ttx-3 (LIM/homeobox protein ttx-3)
- unc-130 (Forkhead box protein unc-130)
- vab-7 (Homeobox protein vab-7)
- zip-8 (bZIP transcription factor 8)

Life stage: 323 min post first-cleavage Ce
The time period encompassing the 323rd minute post first cleavage at 20 Centigrade with respect to Sulston's lineage tree.
Identifier: WBls:0000434
Parent terms: is a occurrent; is a C. elegans life stage occurring during enclosing embryo; part of enclosing embryo Ce
